Organism: Rattus norvegicus
Source: miEAA, GO Annotations indirect mature

microRNAs (2):
rno-miR-132-3p, rno-miR-139-5p

microRNA set: voltage-gated monoatomic cation channel activity (GO:0022843)
